Organism: Homo sapiens
Source: Enrichr library Tissue Protein Expression from ProteomicsDB
Set type: proteins with high abundance in a cell line or tissue by mass spectrometry
Resource: https://www.proteomicsdb.org/

Genes (301):
KDM8, ALKBH1, MSANTD4, SYTL3, AKR1E2, CCDC71, BAHCC1, CYP2R1, GALNT13, CHST9, IL7R, MSANTD2, SLC11A2, CACNA1D, AP1AR, ADGRB1, MRFAP1L1, ABHD3, KLHDC1, ABCC6, ABCC10, HNF1A, SLC38A3, SLC39A4, GATA4,
OR1E3, ZNF667, NPVF, ANXA2P2, KLB, KLHL14, TMEM51, NCKAP5, EDEM2, SLC13A5, PROX2, TAFAZZIN, CHN2, DMRTC2, COL20A1, TEKT5, LRP4, PARP8, CACNA2D3, FRAS1, SPEF2, STEAP2, MS4A14, SERGEF, GPR173,
SYT16, LINC02872, ADTRP, TMC2, TEX47, GCNT3, NCOA4, SULT1A2, METTL6, KASH5, SLC35D2, LGI1, GRHL1, ZNF502, TNFRSF21, CSMD1, MAP7D3, TM4SF20, SP5, ANKRD60, CD86, PNPLA1, RGP1, DUSP15, TLE1,
ADIPOR2, CLDN6, TRIM71, TMEM9B, ZNF519, SPATA2L, FNTB, NIPA2, MGAT4A, CYP2W1, HMSD, ITIH6, IL1R1, CYP24A1, NOTUM, GJA8, AHR, RORA, TMEM125, RANBP3L, SYBU, CA5A, SLC6A14, GOLGA6L6, RNF125,
CACNA1A, RBP2, DIPK1A, DGKK, DUSP4, AFF3, SPINK6, HERC6, PPP1R3E, TPST1, SLC17A9, IQCJ, DPY19L3, UGT2A1, BCAS4, KIAA0040, OR5H2, SLC47A1, SLC22A3, TRIM15, METTL25B, AGBL2, GRK5, FAM131A, CLCN6,
MKX, CENATAC, NFIL3, MACROD2, HPN, OR5G3, CRLF1, SLC37A1, RELN, STIMATE, GPC3, ZNF140, HYAL1, CPLX2, SULT1E1, ENC1, JAKMIP3, TM2D2, SLC6A9, DOC2B, SLC13A4, CSRNP3, CYP1A1, HNF4A, TMEM267,
TMEM101, ZDHHC7, SEMA3B, SERPINA2, COL9A3, GJB1, WEE2, SOX9, HCN3, NPM2, CD83, GABARAP, FNDC5, TP73, PLD6, SLC36A4, PLEKHG4B, IRF2, SFTPD, ABCA5, INS, MBIP, MRPL52, CCDC77, GUCY1A2,
PSRC1, MEF2B, USP12, CXCL11, DUSP1, ZNF10, SVOPL, ZCCHC2, FXYD1, BCL2L11, NEK3, GABRA4, USP2, SV2C, MMD, PTOV1, GREB1, KIFC3, GABRG3, MLLT3, FAM149B1, MXD3, CYP4F12, MFAP3, HOXA10,
FLVCR2, ADAT2, SPTLC3, ASB3, PEG3, FKBPL, GMNN, AXIN2, GNAZ, ENOX2, TTLL4, RAB11FIP3, UPF3A, C1GALT1C1, BTRC, PCDH20, BCORL1, MBNL3, ASGR2, TEAD4, OSMR, PLA2G12B, MATN3, SLC35A5, SRGAP2C,
CHD9, DUSP9, CPA6, KLHDC3, CASP5, DNASE2B, DLX6, SNRK, RIC8B, RNF39, RGS20, NAT8, BIRC7, TTLL8, SYT2, KLHL24, SLC35B4, POLR2M, TAF1, ZNF556, P2RX6, ASGR1, CALHM4, USP26, TMEM106A,
INO80C, SLC38A6, DEFB112, RFNG, SEMA4G, CAPZA3, SPACA9, TMEFF2, LRRN4CL, TMEM179, KIAA1210, NANOGNB, BTG2, IFT88, TTC22, MINDY4B, CDH18, CCNI2, CLN8, ANKRD49, WNK4, RASSF4, SLC6A11, SLC22A6, HOXB8,
GAS2, MPZ, B3GNT2, CUL9, TRIB2, TMEM102, WNT7B, SERAC1, IL17RB, KCTD1, CHST13, CRH, ATP7B, MISO1, POLR3K, AQP11, PIGZ, ZFHX2, SLC2A9, SLC17A5, MSTN, PRR23E, TRPC4AP, HBP1, CRY2,
PALM3

Set: Hep-G2 cell
